Organism: Homo sapiens
Source: ChEA3, GTEx co-expression library
Content: the 300 genes whose expression follows the factor's most closely across GTEx samples

Co-expressed genes (300):
LINC02202 EPS8 EBF3 PDGFRB LHFPL6 RBMS3 PEAR1 ECM2 MAP7D3 SLIT3 CAVIN1 FBXL3 PRRX1 SESTD1 CALHM2 GSN EHD2 MEOX2 UBA2 LINC02237 MMRN2 TCF7L1 UVRAG CFD PIK3CA
LIMA1 REM1 CRTAP ADGRL4 LAMC1-AS1 CYBRD1 PLSCR4 SNX9 LVRN GJA4 EBF2 ITIH5 MAML2 ANGPT4 PTPRG SWAP70 UTRN SLC66A1LP ADAMTS5 CD34 ARHGAP29 ACKR3 TBX18 TEX41 ANGPTL2
CAV2 ADH1B TRARG1 TGFBR2 SYNE3 PLXND1 SHOX2 AMOTL2 CRIM1 NOTCH3 VKORC1L1 SEMA3G LEPROT FAM241A RSU1 TNS2 GARRE1 AOC3 PLIN1 MYO1C CHSY3 FZD4 PPARG PLAC9 DIPK2B
CCDC50 FAM87B ROCK1 GGT5 TIMP4 WNT11 TMEM135 TSPAN4 ERG DOCK11 ABCA9 ATF7 PARD3B SH3D19 PRKAA1 KLF7 GNG11 KCTD12 TIMP2 ROCK2 MEOX1 LETR1 FSTL1 TCF7L2 PICALM
TMTC1 CD300LG FGD5 GALNT15 FADS3 MXRA8 APBB2 AVPR2 WTIP LAMC1 OLFML2B CAV1 SRPX MOCS1 ADCY3 MYCT1 HSPG2 RAP1B SERPING1 SP3 TACR1 CD36 CYB5R3 RAMP2-AS1 CALHM5
ADIRF GINM1 ZBTB8A CYTH3 TIMP3 SVEP1 POGLUT3 LINC00028 MCAM EVC2 ADRA2A ATL3 CCN5 TBC1D2B LINC00989 SETMAR SLC66A3 RASAL2 ABCA6 LATS2 TINAGL1 NRP1 APOL3 CLEC3B PNPLA2
NMT2 CNTLN GSC ADAMTS10 FKBP9 BMP6 ADAMTS15 CIDEC PODN LDLRAD2 INPP4B CLMAT3 PLIN4 SASH1 ITGB1BP1 ITGB5 SNTB2 FBLN2 CBLB ATP11C HID1-AS1 MFAP5 KLHL20 RDH5 RIMKLB
SPRY1 AGTR1 VIT SERPINF1 LRP1 OLFML1 DCUN1D3 COL4A1 MDFIC FGF13-AS1 TGFBR3 ARNT FAM124B ARHGEF15 UGGT2 CDKN2C SOX13 HNMT NPR1 LINC01140 PDGFRL IFT52 AQP7 AIFM2 DIAPH2
DSE GABPA CRTC3 AXL ESYT1 ELK3 LRRN4CL ISLR NR3C1 ADCY4 HOXB-AS1 PHLDB1 LRRC8C ITGA7 COPZ2 C1QTNF1 NR2F2-AS1 VIM STS NFIB KCTD10 NPY5R CD99 CHRDL1 OR7E2P
SRPX2 HRCT1 MBNL1 AIDA GPD1 CFAP97 TCF4 PXDN C1QTNF5 APOLD1 RAMP2 CXCL12 SAV1 HOXC5 SORBS3 SOS1 SOX17 DLC1 LIPE PML ESD TTC28 PTPN12 AFAP1L1 JAG1
CYYR1 CLEC14A COL15A1 MAN1A1 FGF10 ESYT2 FBXL7 SPRY2 PLPP1 ARHGAP20 CEP120 BNIP2 HTR1F ESAM CD248 LRRC32 PTPRM PRXL2C CWF19L2 FRMD4A SMIM10 TIE1 ACVR1 C1S SCARA5
SMARCE1 TNMD STEAP4 LINC01239 FGFR1 PCDHB7 ADIPOQ FGF16 RRAS CYGB HIPK3 MED13L ELMOD3 DDAH2 CAVIN3 SYDE1 INHBB GPC6 HDX RAI2 WASHC4 ASPH PALM2AKAP2 LGALS12 GFRAL

Transcription factor: EBF1 (EBF transcription factor 1)
